Relations of Homo sapiens L1TD1 in curated interaction databases, through Pathway Commons

L1TD1 interacts with ACTBL2 (IntAct) [PMID 25702638]; ACTC1 (IntAct) [PMID 25702638]; ACTN1 (IntAct) [PMID 25702638]; ACTR2 (IntAct) [PMID 25702638]; ACTR3 (IntAct) [PMID 25702638]; ALPL (IntAct) [PMID 25702638]; AP2A1 (IntAct) [PMID 25702638]; AP2A2 (IntAct) [PMID 25702638]; AP2B1 (IntAct) [PMID 25702638]; AP2M1 (IntAct) [PMID 25702638]; ARF4 (IntAct) [PMID 25702638]; ARPC1A (IntAct) [PMID 25702638]; ARPC1B (IntAct) [PMID 25702638]; ARPC2 (IntAct) [PMID 25702638]; ARPC3 (IntAct) [PMID 25702638]; ASXL2 (BioGRID) [PMID 26496610]; ATAD3A (IntAct) [PMID 25702638]; ATP5F1A (IntAct) [PMID 25702638]; ATP5F1C (IntAct) [PMID 25702638]; ATP6V0D1 (IntAct) [PMID 25702638]; BBS9 (IntAct/BioGRID) [PMID 26496610]; BCLAF1 (IntAct) [PMID 25702638]; BOD1L1 (IntAct/BioGRID) [PMID 26496610]; CALD1 (IntAct) [PMID 25702638]; CAPZA1 (IntAct) [PMID 25702638].
L1TD1 interacts with CAPZB (IntAct) [PMID 25702638]; CBX4 (IntAct/BioGRID) [PMID 26496610]; CCT3 (IntAct) [PMID 25702638]; CCT4 (IntAct) [PMID 25702638]; CCT6A (IntAct) [PMID 25702638]; CCT7 (IntAct) [PMID 25702638]; CCT8 (IntAct) [PMID 25702638]; CDC5L (IntAct) [PMID 25702638]; CDK1 (IntAct) [PMID 25702638]; CETN3 (IntAct) [PMID 25702638]; CGN (IntAct) [PMID 25702638]; CHTOP (IntAct) [PMID 25702638]; CKMT1A (IntAct) [PMID 25702638]; CKMT1B (IntAct) [PMID 25702638]; CLINT1 (IntAct) [PMID 25702638]; CLTA (IntAct) [PMID 25702638]; CLTC (IntAct) [PMID 25702638]; COL18A1 (IntAct) [PMID 25702638]; CORO1C (IntAct) [PMID 25702638]; CSNK1A1 (IntAct) [PMID 25702638]; CSNK2A1 (IntAct) [PMID 25702638]; CSNK2B (IntAct) [PMID 25702638]; CTNNA1 (IntAct) [PMID 25702638]; CTNNB1 (IntAct) [PMID 25702638]; CTNND1 (IntAct) [PMID 25702638].
L1TD1 interacts with CTTN (IntAct) [PMID 25702638]; DAP3 (IntAct) [PMID 25702638]; DARS1 (IntAct) [PMID 25702638]; DCTN3 (IntAct/BioGRID) [PMID 26496610]; DDX17 (IntAct) [PMID 25702638]; DDX21 (IntAct) [PMID 25702638]; DDX3X (IntAct) [PMID 25702638]; DDX5 (IntAct) [PMID 25702638]; DHX9 (IntAct/BioGRID) [PMID 22162396, 25702638]; DIMT1 (IntAct) [PMID 25702638]; DKC1 (IntAct) [PMID 25702638]; DNAJA2 (IntAct) [PMID 25702638]; DNAJA3 (IntAct) [PMID 25702638]; DNMT3B (IntAct) [PMID 25702638]; DPPA4 (IntAct) [PMID 25702638]; DSP (IntAct) [PMID 25702638]; EBNA1BP2 (IntAct) [PMID 25702638]; EEF1D (IntAct) [PMID 25702638]; EEF1E1 (IntAct) [PMID 25702638]; EEF1G (IntAct) [PMID 25702638]; EEF2 (IntAct) [PMID 25702638]; EFTUD2 (IntAct) [PMID 25702638]; EIF3B (IntAct) [PMID 25702638]; EIF3E (IntAct) [PMID 25702638]; EIF3F (IntAct) [PMID 25702638].
L1TD1 interacts with EIF3H (IntAct) [PMID 25702638]; EIF3I (IntAct/BioGRID) [PMID 25702638, 26496610]; EIF3K (IntAct) [PMID 25702638]; EIF3L (IntAct) [PMID 25702638]; EIF3M (IntAct) [PMID 25702638]; EIF4A1 (IntAct) [PMID 25702638]; EIF4A3 (IntAct) [PMID 25702638]; ELAVL1 (IntAct) [PMID 25702638]; EMD (IntAct) [PMID 25702638]; ENO1 (IntAct) [PMID 25702638]; EXOSC2 (IntAct) [PMID 25702638]; EZH2 (BioGRID) [PMID 27634302]; FBL (IntAct) [PMID 25702638]; FLNB (IntAct) [PMID 25702638]; FLOT1 (IntAct) [PMID 25702638]; FLOT2 (IntAct) [PMID 25702638]; FN1 (IntAct) [PMID 25702638]; FSCN1 (IntAct) [PMID 25702638]; FXR1 (IntAct) [PMID 25702638]; G3BP2 (IntAct) [PMID 25702638]; GAPDH (IntAct) [PMID 25702638]; GJA1 (IntAct) [PMID 25702638]; GLG1 (IntAct) [PMID 25702638]; GLYR1 (IntAct) [PMID 25702638]; GNAI2 (IntAct) [PMID 25702638].
L1TD1 interacts with GNB1 (IntAct) [PMID 25702638]; GNB2 (IntAct) [PMID 25702638]; GPC4 (IntAct) [PMID 25702638]; GSN (IntAct) [PMID 25702638]; GTF2I (IntAct) [PMID 25702638]; H1-0 (IntAct) [PMID 25702638]; H1-10 (IntAct) [PMID 25702638]; HADHA (IntAct) [PMID 25702638]; HNRNPA1 (IntAct) [PMID 25702638]; HNRNPA2B1 (IntAct/BioGRID) [PMID 25702638, 30021884]; HNRNPC (IntAct) [PMID 25702638]; HNRNPH1 (IntAct) [PMID 25702638]; HNRNPH3 (IntAct) [PMID 25702638]; HNRNPK (IntAct) [PMID 25702638]; HNRNPL (IntAct) [PMID 25702638]; HNRNPU (IntAct) [PMID 25702638]; HP1BP3 (IntAct) [PMID 25702638]; HSP90AA1 (IntAct) [PMID 25702638]; HSP90B1 (IntAct) [PMID 25702638]; HSPA5 (IntAct) [PMID 25702638]; HSPA8 (IntAct) [PMID 25702638]; HSPD1 (IntAct) [PMID 25702638]; IGF2BP1 (IntAct) [PMID 25702638]; IGF2BP3 (IntAct) [PMID 25702638]; ILF2 (IntAct) [PMID 25702638].
L1TD1 interacts with IMP3 (IntAct/BioGRID) [PMID 26496610]; JUP (IntAct) [PMID 25702638]; KAT6A (IntAct/BioGRID) [PMID 26496610]; KHDRBS1 (IntAct) [PMID 25702638]; KHDRBS3 (IntAct) [PMID 25702638]; KIF5B (IntAct/BioGRID) [PMID 26496610]; KPNA2 (IntAct) [PMID 25702638]; KRT27 (BioGRID) [PMID 33961781]; KRT7 (IntAct) [PMID 25702638]; LAD1 (IntAct) [PMID 25702638]; LAMA1 (IntAct) [PMID 25702638]; LAMB1 (IntAct) [PMID 25702638]; LAMC1 (IntAct) [PMID 25702638]; LDHB (IntAct) [PMID 25702638]; LIN28A (IntAct/BioGRID) [PMID 22162396, 25702638]; LRPPRC (IntAct) [PMID 25702638]; LYN (IntAct) [PMID 25702638]; MATR3 (IntAct) [PMID 25702638]; MCCC2 (IntAct) [PMID 25702638]; MCM5 (IntAct) [PMID 25702638]; MCM7 (IntAct) [PMID 25702638]; MRPL13 (IntAct) [PMID 25702638]; MRPL18 (IntAct) [PMID 25702638]; MRPL39 (IntAct) [PMID 25702638]; MRPL4 (IntAct/BioGRID) [PMID 26496610].
L1TD1 interacts with MRPL45 (IntAct) [PMID 25702638]; MRPS10 (IntAct) [PMID 25702638]; MRPS15 (IntAct) [PMID 25702638]; MRPS17 (IntAct) [PMID 25702638]; MRPS18B (IntAct) [PMID 25702638]; MRPS22 (IntAct) [PMID 25702638]; MRPS23 (IntAct) [PMID 25702638]; MRPS25 (IntAct) [PMID 25702638]; MRPS26 (IntAct) [PMID 25702638]; MRPS27 (IntAct) [PMID 25702638]; MRPS28 (IntAct) [PMID 25702638]; MRPS31 (IntAct) [PMID 25702638]; MRPS35 (IntAct) [PMID 25702638]; MRPS7 (IntAct) [PMID 25702638]; MRPS9 (IntAct) [PMID 25702638]; MYBBP1A (IntAct) [PMID 25702638]; MYH10 (IntAct) [PMID 25702638]; MYL12B (IntAct) [PMID 25702638]; MYL6 (IntAct) [PMID 25702638]; MYO18A (IntAct) [PMID 25702638]; MYO1B (IntAct) [PMID 25702638]; MYO1C (IntAct) [PMID 25702638]; MYO1D (IntAct) [PMID 25702638]; NANOG (IntAct) [PMID 25702638]; NAP1L1 (IntAct) [PMID 25702638].
L1TD1 interacts with NCL (IntAct) [PMID 25702638]; NID1 (IntAct) [PMID 25702638]; NOLC1 (IntAct) [PMID 25702638]; NOP56 (IntAct) [PMID 25702638]; NUDT21 (IntAct) [PMID 25702638]; P4HB (IntAct) [PMID 25702638]; PABPC1 (IntAct) [PMID 25702638]; PARP1 (IntAct) [PMID 25702638]; PDIA6 (IntAct) [PMID 25702638]; PFN1 (IntAct) [PMID 25702638]; PGAM5 (IntAct) [PMID 25702638]; PHB1 (IntAct) [PMID 25702638]; PHB2 (IntAct) [PMID 25702638]; PHGDH (IntAct) [PMID 25702638]; PICALM (IntAct) [PMID 25702638]; PKP2 (IntAct) [PMID 25702638]; PLEC (IntAct) [PMID 25702638]; PLRG1 (IntAct) [PMID 25702638]; POLDIP3 (IntAct) [PMID 25702638]; POLR1A (IntAct/BioGRID) [PMID 26496610]; POU5F1 (IntAct) [PMID 25702638]; PPIA (IntAct) [PMID 25702638]; PPIB (IntAct) [PMID 25702638]; PPIH (IntAct) [PMID 25702638]; PPP1CA (IntAct) [PMID 25702638].
L1TD1 interacts with PPP1CB (IntAct) [PMID 25702638]; PPP1R12A (IntAct) [PMID 25702638]; PPP1R12C (IntAct/BioGRID) [PMID 26496610]; PRKAG3 (BioGRID) [PMID 31900314]; PRKDC (IntAct) [PMID 25702638]; PRPF19 (IntAct) [PMID 25702638]; PRPF6 (IntAct) [PMID 25702638]; PRPF8 (IntAct) [PMID 25702638]; PSMD1 (IntAct) [PMID 25702638]; PSMD11 (IntAct) [PMID 25702638]; PSMD14 (IntAct) [PMID 25702638]; PSMD2 (IntAct) [PMID 25702638]; PSMD7 (IntAct) [PMID 25702638]; PSMD8 (IntAct) [PMID 25702638]; PTCD3 (IntAct) [PMID 25702638]; PYCR2 (IntAct) [PMID 25702638]; QPCTL (IntAct) [PMID 25702638]; RACK1 (IntAct) [PMID 25702638]; RAE1 (IntAct) [PMID 25702638]; RAI14 (IntAct) [PMID 25702638]; RALY (IntAct) [PMID 25702638]; RAN (IntAct) [PMID 25702638]; RBBP4 (IntAct) [PMID 25702638]; RBMX (IntAct) [PMID 25702638]; RCL1 (IntAct) [PMID 25702638].
L1TD1 interacts with RCN2 (IntAct) [PMID 25702638]; REPS1 (IntAct) [PMID 25702638]; RFC4 (IntAct) [PMID 25702638]; RFC5 (IntAct) [PMID 25702638]; RPF2 (IntAct) [PMID 25702638]; RPL10A (IntAct) [PMID 25702638]; RPL13A (IntAct) [PMID 25702638]; RPL14 (IntAct) [PMID 25702638]; RPL15 (IntAct) [PMID 25702638]; RPL17 (IntAct) [PMID 25702638]; RPL18 (IntAct) [PMID 25702638]; RPL18A (IntAct) [PMID 25702638]; RPL19 (IntAct) [PMID 25702638]; RPL21 (IntAct) [PMID 25702638]; RPL22 (IntAct) [PMID 25702638]; RPL23 (IntAct) [PMID 25702638]; RPL23A (IntAct) [PMID 25702638]; RPL24 (IntAct) [PMID 25702638]; RPL27A (IntAct) [PMID 25702638]; RPL28 (IntAct) [PMID 25702638]; RPL3 (IntAct) [PMID 25702638]; RPL32 (IntAct) [PMID 25702638]; RPL34 (IntAct) [PMID 25702638]; RPL36AL (IntAct) [PMID 25702638]; RPL4 (IntAct) [PMID 25702638].
L1TD1 interacts with RPL5 (IntAct) [PMID 25702638]; RPL6 (IntAct) [PMID 25702638]; RPL7 (IntAct) [PMID 25702638]; RPL7A (IntAct) [PMID 25702638]; RPL8 (IntAct) [PMID 25702638]; RPLP0 (IntAct) [PMID 25702638]; RPN1 (IntAct) [PMID 25702638]; RPS10 (IntAct) [PMID 25702638]; RPS14 (IntAct) [PMID 25702638]; RPS16 (IntAct) [PMID 25702638]; RPS2 (IntAct) [PMID 25702638]; RPS23 (IntAct) [PMID 25702638]; RPS24 (IntAct) [PMID 25702638]; RPS26 (IntAct) [PMID 25702638]; RPS5 (IntAct) [PMID 25702638]; RPS6 (IntAct) [PMID 25702638]; RPS7 (IntAct) [PMID 25702638]; RPS8 (IntAct) [PMID 25702638]; RPS9 (IntAct) [PMID 25702638]; RPSA (IntAct) [PMID 25702638]; RRS1 (IntAct) [PMID 25702638]; RTCB (IntAct) [PMID 25702638]; RUVBL1 (IntAct) [PMID 25702638]; RUVBL2 (IntAct) [PMID 25702638]; SAP18 (IntAct) [PMID 25702638].
L1TD1 interacts with SEC13 (IntAct) [PMID 25702638]; SERPINH1 (IntAct) [PMID 25702638]; SF3A1 (IntAct) [PMID 25702638]; SF3B1 (IntAct) [PMID 25702638]; SFPQ (IntAct) [PMID 25702638]; SHMT2 (IntAct) [PMID 25702638]; SKIC8 (IntAct) [PMID 25702638]; SLC25A1 (IntAct) [PMID 25702638]; SLC25A3 (IntAct) [PMID 25702638]; SLC25A5 (IntAct) [PMID 25702638]; SMPDL3B (IntAct) [PMID 25702638]; SMU1 (IntAct) [PMID 25702638]; SNRNP200 (IntAct) [PMID 25702638]; SNRNP70 (IntAct) [PMID 25702638]; SNRPB (IntAct) [PMID 25702638]; SOX2 (IntAct) [PMID 25702638]; SP110 (BioGRID) [PMID 31753913]; SRSF1 (IntAct) [PMID 25702638]; SRSF3 (IntAct) [PMID 25702638]; SRSF7 (IntAct) [PMID 25702638]; SRSF9 (IntAct) [PMID 25702638]; SSRP1 (IntAct) [PMID 25702638]; TCOF1 (IntAct/BioGRID) [PMID 26496610]; TCP1 (IntAct) [PMID 25702638]; TEX10 (IntAct) [PMID 25702638].
L1TD1 interacts with THOC6 (IntAct) [PMID 25702638]; THRAP3 (IntAct) [PMID 25702638]; THY1 (IntAct) [PMID 25702638]; TJP1 (IntAct) [PMID 25702638]; TJP2 (IntAct) [PMID 25702638]; TMOD3 (IntAct) [PMID 25702638]; TOP2A (IntAct) [PMID 25702638]; TPM1 (IntAct) [PMID 25702638]; TRA2B (IntAct) [PMID 25702638]; TRIM28 (IntAct/BioGRID) [PMID 25702638, 26496610]; TRIM71 (IntAct) [PMID 25702638]; TRIOBP (IntAct/BioGRID) [PMID 26496610]; TSEN34 (IntAct/BioGRID) [PMID 26496610]; TUBB (IntAct) [PMID 25702638]; TUFM (IntAct) [PMID 25702638]; TWF1 (IntAct) [PMID 25702638]; U2AF1 (IntAct) [PMID 25702638]; UACA (IntAct/BioGRID) [PMID 26496610]; UBR7 (BioGRID) [PMID 29511261]; UGP2 (IntAct) [PMID 25702638]; UTP15 (IntAct) [PMID 25702638]; VCP (IntAct) [PMID 25702638]; VIL1 (IntAct) [PMID 25702638]; WDR18 (IntAct) [PMID 25702638]; WDR82 (IntAct) [PMID 25702638].
L1TD1 interacts with XRCC1 (IntAct) [PMID 25702638]; XRCC5 (IntAct) [PMID 25702638]; XRCC6 (IntAct) [PMID 25702638]; YWHAE (IntAct) [PMID 25702638]; YWHAG (IntAct) [PMID 25702638]; YWHAZ (IntAct) [PMID 25702638]; ZMYM1 (IntAct/BioGRID) [PMID 26496610]; ZNF512B (IntAct/BioGRID) [PMID 15231748].